# PMC10888664__F2

Organism: Homo sapiens
Source: Harmonizome dataset PFOCR Pathway Figure Associations 2024
Set type: pathway
Association: protein-pathway associations extracted from figures in published literature
Measurement: association by literature curation

Evolution of CRC (Pathway Figure Optical Character Recognition, )

Genes (9):
- APC (APC regulator of Wnt signaling pathway)
- BRAF (B-Raf proto-oncogene, serine/threonine kinase)
- CTNNB1 (catenin beta 1)
- DCC (DCC netrin 1 receptor)
- KRAS (KRas proto-oncogene, GTPase)
- NRAS (NRAS proto-oncogene, GTPase)
- SMAD4 (SMAD family member 4)
- TGFBR2 (transforming growth factor beta receptor 2)
- TP53 (tumor protein p53)

Study: PMC10888664
Link: https://pfocr.wikipathways.org/figures/PMC10888664__F2.html
